# androgen receptor signaling pathway

Organism: Bos taurus
Source: Gene Ontology annotations
Aspect: biological process
Evidence codes: IBA biological aspect of ancestor; IEA electronic annotation; ISS sequence or structural similarity

A nuclear receptor-mediated signaling pathway initiated by an androgen binding to an intracellular receptor of the nuclear receptor protein family, and ending with regulation of a downstream cellular process, e.g. transcription.

Genes annotated directly (3):
- DNAJA1 (DnaJ heat shock protein family (Hsp40) member A1): involved in, ISS
- NKX3-1 (NK3 homeobox 1): involved in, ISS; IEA
- C16H1orf116 (chromosome 16 C1orf116 homolog): involved in, IEA; IBA

Genes annotated directly: involved in, IEA (9):
DDX17, ZDHHC7, DDX5, PARK7, DAXX, TMF1, AR, RWDD1, KDM4C

Identifier: GO:0030521
Synonyms: androgen receptor signalling pathway; nuclear-receptor-mediated androgen receptor signaling pathway
Parent terms: is a nuclear receptor-mediated steroid hormone signaling pathway
